chr16 2445392 2464038
Homo sapiens, miEAA, miRBase Cluster precursor

microRNAs (2):
hsa-mir-6767 hsa-mir-6768
